# platelet-type bleeding disorder 16

Organism: Mus musculus
Source: Rat Genome Database disease ontology annotations
Evidence codes: IAGP association of genotype and phenotype; ISO sequence orthology

A blood platelet disease characterized by autosomal dominant inheritance with macrothrombocytopenia, platelet anisocytosis, prolonged bleeding time but only mildly increased bleeding tendency that has material basis in heterozygous mutation in the ITGA2B gene on chromosome 17q21.31 or the ITGB3 gene on chromosome 17q21.32.

Genes annotated directly (2):
- Itga2b (integrin alpha 2b): IAGP from MouseDO; ISO from CTD; ISO from OMIM; 5 more
- Itgb3 (integrin beta 3): IAGP from MouseDO; ISO from ClinVar PMID:19570064; ISO PMID:19691478; 2 more

Identifier: DOID:0060691
Synonyms: autosomal dominant Glanzmann thrombasthenia; autosomal dominant thrombasthenia of Glanzmann and Naegeli; BDPLT16; Glanzmann thrombasthenia-like with macrothromocytopenia 1
Parent terms: is a autosomal dominant disease; is a blood platelet disease
